MCC
Homo sapiens, miEAA, miRTarBase mature

microRNAs (68):
hsa-miR-106a-5p, hsa-miR-106b-5p, hsa-miR-1306-5p, hsa-miR-130a-3p, hsa-miR-130b-3p, hsa-miR-1468-3p, hsa-miR-17-5p, hsa-miR-19a-3p, hsa-miR-19b-3p, hsa-miR-20a-5p, hsa-miR-20b-5p, hsa-miR-219b-5p, hsa-miR-2355-5p, hsa-miR-26b-5p, hsa-miR-301a-3p, hsa-miR-301b-3p, hsa-miR-3529-5p, hsa-miR-3666, hsa-miR-379-5p, hsa-miR-3973, hsa-miR-4295, hsa-miR-4451, hsa-miR-454-3p, hsa-miR-4650-3p, hsa-miR-4687-5p,
hsa-miR-4790-3p, hsa-miR-494-3p, hsa-miR-518a-5p, hsa-miR-519a-3p, hsa-miR-519b-3p, hsa-miR-519c-3p, hsa-miR-519d-3p, hsa-miR-526b-3p, hsa-miR-527, hsa-miR-548a-5p, hsa-miR-548ab, hsa-miR-548ad-5p, hsa-miR-548ae-5p, hsa-miR-548aj-5p, hsa-miR-548ak, hsa-miR-548am-5p, hsa-miR-548ap-5p, hsa-miR-548aq-5p, hsa-miR-548ar-5p, hsa-miR-548as-5p, hsa-miR-548au-5p, hsa-miR-548aw, hsa-miR-548ay-5p, hsa-miR-548az-5p, hsa-miR-548b-5p,
hsa-miR-548bb-5p, hsa-miR-548c-5p, hsa-miR-548d-5p, hsa-miR-548f-5p, hsa-miR-548g-5p, hsa-miR-548h-5p, hsa-miR-548i, hsa-miR-548j-5p, hsa-miR-548o-5p, hsa-miR-548t-5p, hsa-miR-548w, hsa-miR-548x-5p, hsa-miR-548y, hsa-miR-559, hsa-miR-5692a, hsa-miR-6716-5p, hsa-miR-9-5p, hsa-miR-93-5p
